inverse situs of great intrathoracic arteries
Mus musculus, Mouse Genome Informatics, Mammalian Phenotype annotations of single-gene genotypes

anomaly in the asymmetry of the large arteries of the thoracic region (aorta, pulmonary arteries, common carotid arteries, subclavian arteries) such that these structures on both the left and right side have the morphology normally seen on the opposite side of the body

Identifier: MP:0013982
Parent terms: is a abnormal systemic artery morphology

Genes whose perturbation gives this phenotype (5):
- B9d2 (B9 protein domain 2): B9d2<tm1a(EUCOMM)Wtsi>/B9d2<tm1a(EUCOMM)Wtsi>
- Cfap53 (cilia and flagella associated protein 53): Cfap53<em1(IMPC)Wtsi>/Cfap53<em1(IMPC)Wtsi>
- Polb (polymerase (DNA directed), beta): Polb<tm1a(KOMP)Wtsi>/Polb<tm1a(KOMP)Wtsi>
- Rpgrip1l (Rpgrip1-like): Rpgrip1l<tm1a(EUCOMM)Wtsi>/Rpgrip1l<tm1a(EUCOMM)Wtsi>
- Sh3pxd2a (SH3 and PX domains 2A): Sh3pxd2a<tm1b(EUCOMM)Wtsi>/Sh3pxd2a<tm1b(EUCOMM)Wtsi>
